Organism: Homo sapiens
Source: Enrichr library Rummagene transcription factors
Set type: gene sets mined from supplementary tables of open-access papers
Resource: https://rummagene.com/

Genes (959):
ATP1A1, BTBD9, SF3B1, RTCA, MYBBP1A, EIF1AD, SYF2, HEXA, MFAP3, CLCC1, DUSP6, ZNF160, TAF9, PPM1D, RXRA, SHMT2, CDK16, AMMECR1L, TJAP1, RBMS2, SF3B3, H6PD, RPS8, MRPS18A, DHX33,
PRR13, DCUN1D1, AKIRIN1, VCF1, POM121, CYLD, CNDP2, DOCK3, FAM43A, GPS1, SLC1A5, PEDS1, RNF122, KDELR1, LRRC58, VAC14, TUT1, CHD1, GABPB1, NKIRAS2, MAPK8, ELMOD2, ASB1, SFXN1, SFXN4,
MPI, ZC3H4, PTPRK, CC2D1B, ELF4, SLC25A36, SRCAP, GSS, LYPLA2, NCKIPSD, MEF2A, TKT, MMP17, MAT2B, DESI1, PLXNA1, TIMM10, FHOD1, CANT1, WIPF2, YY1, ZNRF2, LSM6, SNAPC4, SET,
YIPF4, TBC1D10B, TWF1, USP35, PIGS, GTF2E2, UTRN, FMO4, PDZD8, TP53, SRM, CNKSR2, FOXJ2, IFFO2, PPARG, BMI1, TXLNA, R3HDM2, BZW1, ATP2B1, TRAPPC14, DHX9, ASB6, CLPB, TSPYL1,
TMEM64, MT-CO2, ANKRD52, WDR13, SMN1, APOBEC3D, ETS1, PTPN6, STARD5, SMARCA4, USP15, KDM5B, CSNK2A3, CHST15, WDR45B, CDK12, HDAC4, HLX, ZYX, CREBL2, ZNF718, SPATA2, TPCN1, BAK1, COPS2,
BAZ2A, SP100, LSM14A, HUWE1, RBM12B, CCDC186, CEP170B, AGO1, FAM3A, ZNF800, BRWD1, CEP120, ATG2A, SYNJ2, CD180, ERI1, RO60, CEP135, TESK1, DPF2, SHISA5, BIRC6, ABCF2, TNRC6A, LIMK1,
PISD, ATM, USP37, MDM4, ARPP19, PPP1R10, HYOU1, SETSIP, SUGT1, SLC25A45, TMEM168, TAGLN2, KLC2, SH3GL1, RPL9, AIFM1, MAP3K2, SDR42E1, DNAJC28, CUL3, FBXL3, CCNG1, PDS5A, PA2G4, PRKAA1,
MRPL38, PPARGC1B, KIDINS220, COX17, PTPN9, MEPCE, NPEPPS, RIMOC1, GTF2E1, CSNK1D, HDAC5, MTFR1L, ZNF689, COPS8, FNDC3A, PEX11B, YTHDC1, RNF38, ASCC2, KIAA0319L, NONO, TNFRSF10C, SLC39A1, RALY, TPGS2,
DDX54, SLC35C1, COMMD9, BRD4, POLL, SYVN1, SLC39A6, ZC3H7B, VPS39, MAZ, UBE2L5, WDR5, ECHDC1, CBX7, AKR1A1, G2E3, SNRPA, AGO2, PTMA, RIOK2, SYNE3, PNPO, CHTF8, GPI, ESYT1,
ZNF490, POLR3D, DPM2, URB2, RAN, TRIP12, ATP8B1, UBN2, USO1, AARS2, RNF44, HIC2, VAV3, RNF220, ARRB2, FOSL2, TNRC6C, DERPC, TOR1AIP2, TPP1, TRPM2, ALDH3B1, MLEC, ATG9A, NDUFB10,
REPIN1, FLNB, UBXN4, PSMD7, TTLL12, RPS6KA4, ZNF347, CEBPB, MYO18A, LIMD2, CARM1, KLHL42, NF2, PPP2R1A, AGTRAP, CTDNEP1, BLTP3A, EXOSC2, SUMF2, GOLGA4, MIER1, ST13P5, PML, CDV3, PAXBP1,
CSTF1, HBP1, PELP1, YAE1, WBP2, S100A9, ICA1L, MTOR, ZNF716, ANKS1A, BRAF, ALAS1, SLC25A24, CRTC3, ZNF708, BRPF3, BSDC1, RAP1B, ZNF729, ATN1, CNTRL, LLGL1, SDK2, CAPN15, LZIC,
TMEM242, GIGYF1, LRCH4, GNB1, ZNF90, KCTD21, PTAFR, PFKFB2, TNFRSF10D, PTGES2, RPL7A, PPARA, SUDS3, NPM3, MAPK8IP3, ZSCAN22, CDC34, TRRAP, COPS7A, IPO9, PARVG, HDAC1, BCL11B, ARFGAP1, FMC1-LUC7L2,
FIBP, POM121C, NDUFS2, U2AF2, ARRDC1, TRPC4AP, E2F3, COPG1, TCOF1, CNNM4, TGFBR2, TRIM37, SP1, NOTCH1, BCL7B, PLXND1, SAMD4B, TUBB, MTF1, TNFRSF10A, SSX2IP, PCGF3, ZNF276, NCOR2, ZNF91,
SCNM1, DNASE2, NCEH1, ST13P4, MIDEAS, FKBP4, NFATC1, ABCC1, BCOR, TNRC6B, CBX3, SEMA4D, HNRNPA1L2, EMC1, DIP2A, HNRNPDL, ARHGAP12, SRP68, ZNF687, PEDS1-UBE2V1, TUSC2, DDOST, ZFP36L1, SMARCD2, NRBP1,
TRIM41, EIF4EBP2, POLR3A, GTF2F1, SERBP1, HNRNPU, NAV1, ZNF728, GNA12, AKAP17BP, DVL3, LBR, UBE2M, C2CD2, EP300, RPS6KB2, IRF2BP2, ATXN2L, ANKFY1, SIX4, RHOC, PNRC2, STRN3, ZMYND8, BPNT1,
TRAT1, MTA1, ATRX, TEX2, ZKSCAN4, TACO1, WIZ, DNMT1, PLEKHM1, ST13, ROCK2, KCTD2, SPCS3, TTC4, DPP8, MPRIP, MIDN, ZDHHC20, SETD1B, ATP6AP1, FAM222B, NOP58, SFSWAP, APPL1, GYS1,
AXIN1, ANP32E, RPS6KA1, PKM, SIT1, CCDC77, RPS3, AHCTF1, TMEM33, WASL, DSN1, CCNT2, AKT3, EXTL3, SYNE2, NFE2L1, KATNAL1, KIAA0930, TNKS2, SH2B3, AHDC1, DHTKD1, ENTREP3, TBPL1, CNPPD1,
IGF1R, RBL1, MAP3K3, NAP1L1, MOB3A, GOLGA1, ZNF107, MED1, POM121B, EVI5L, ASCC3, RARG, WDR6, EFHD2, ITGA5, BRD2, ZNF280C, DDX56, RHBDF2, PYROXD1, CD81, MRPS18B, TBC1D9, UNC13D, CIAPIN1,
UBE2D3, TBC1D15, TUBG1, RREB1, ARL6IP4, FAM91A1, NACC1, RIF1, MAPK1IP1L, MOB4, RPA2, AKAP17A, CYFIP2, TSN, ABCF2-H2BK1, ABCA2, GALNT1, RIN3, BCL2L1, KCTD3, APOBEC3G, ETV6, PPP1R12A, AKT2, OGT,
CDC25B, MRFAP1, CSNK2A1, NOLC1, TMEM165, ZNF652, BTG1, RAB40C, PCIF1, UBE2L3, STAU1, TRAFD1, FRYL, PLAG1, SEPTIN6, BAHD1, ARID1B, MICA, PRRC2B, SLC25A32, SNRNP40, ZBTB34, UBAP2L, CSF1, PXN,
RBM41, PGAM4, MRPL35, TTC22, LLPH, POLE, GRPEL2, SPEN, ZNF726, GID8, TMF1, RAB11B, TANGO2, HOOK3, IPPK, RPS3A, CIAO1, KMT2B, UBE3C, FAM8A1, RBM34, ARL10, ZNF431, DICER1, UBA2,
TNF, TRIM23, NHLRC2, SEPTIN9, KDM6B, ZNF644, JOSD1, AP2M1, ASXL2, ATG12, PLD3, IREB2, MTHFR, DEDD2, ZER1, INO80D, STRN4, PHLPP2, TTC9C, MICAL2, SKI, MLLT1, ADD1, MMS22L, PI4KB,
PSMD11, CFL1, SPECC1, MGAT4A, STIP1, PGAM1, UPF1, TMEM184B, RAP1BL, RHOF, URM1, IQSEC1, JADE2, RCE1, CCR7, AP2B1, VPS41, DCAF17, KIFAP3, RAVER1, KBTBD7, NUP210, ARHGEF2, NDRG1, LPAR2,
CDKAL1, SUMO2, PEAK1, CMTM3, PPP1R11, INPPL1, DUSP22, IKZF4, PRRC2A, SLC25A44, DAG1, MIMS1, HNRNPUL1, DUSP12, DYRK1B, ITGA3, MRPL4, FHIP2B, NUCKS1, SLC12A7, ULK1, UNK, POU2F2, SGSM2, CDKN1B,
KDM2A, KHSRP, GCNT1, PHAF1, MLF2, HSPA1B, CREBZF, EDC3, RNMT, PCYOX1L, HNRNPA1L3, FAABTP, KMT2D, CPSF7, PREPL, PDCD4, NR6A1, ZNF623, MYO9B, ZC3H18, MTF2, PER2, TSPYL6, GGA3, SIN3B,
RBM39, SEC14L1, YWHAZ, TAX1BP1, UCK1, VAT1, MT-ND5, PPP1R37, NOD2, APOBEC3H, GGCX, KRABD5, PLEKHA3, CASD1, SLC5A6, ZMYM2, NFKB2, DEGS1, CCNI, TMX2, SLC38A7, GID4, DDX6, PIK3C2B, MBNL1,
ALMS1, HECTD3, PPID, CNNM2, MOGAT1, USP47, TLN1, ZNF117, GNAI2, ZNF880, EIF4G2, MICB, FLOT2, AZIN1, CYP1A2, HIPK2, BCL6, IRAK1, SOD2, HGS, DHX8, STAMBP, SLC25A38, ZNF324B, SHOC2,
POPDC2, WBP1L, PEPD, NUCLEOLIN, AATF, PRKAB2, CREM, IARS1, TPTEP2-CSNK1E, AAR2, EEF2, STK4, CSDE1, PDE12, LETM1, SFT2D3, SF1, ZNF665, GBF1, PARP16, BAG5, RABL2B, ST6GAL1, NUP98, COMMD3-BMI1,
MED29, RAB5B, HAT1, MIER2, ZNF429, ZNF732, ZKSCAN3, AGO3, ZNF609, SOS2, LASP1, RUNX1, PNKD, CBFB, HDGF, MYADM, CIZ1, SMARCAD1, LUC7L2, ALKBH5, PRKAG1, SRSF7, ATG5, RABL2A, TFAP4,
ELMO2, MARK4, IPO8, HMG20A, ZFP14, AP3B1, TRIM28, GAK, PPP2CA, DNAJB14, WWP2, RPAP1, MT-CO1, CSNK1E, MAP2K7, PLAGL2, SF3B4, CDC37, CRTC2, SZT2, DNAJC10, PRIM2, KRAS, ZNF595, CLSTN1,
DDB1, STIM1, KIAA1143, EIF4A2, MAX, SF3A1, ARL8B, ATE1, SH3GLB1, PHF8, AK3, ZBTB20, HYCC2, MTX3, HBS1L, HMGB1, TAB2, NAA35, DCAF12, MED16, RBM15B, MRFAP1L1, HNRNPA1, TNPO1, SH2B1,
CTTNBP2NL, DBT, CNN2, APOBEC3F, APOBEC3B, CS, TMPPE, BCL9L, STX7, SLC35A4, FAM193A, CEP104, SMCHD1, FLII, DGCR2, SLC4A2, RRP15, ISCA1, MICALL1, ATXN2, MARK2, DGKH, SOCS7, LRRC40, SMN2,
AMD1, GRK6, PFKL, MCM5, RPRD2, FMC1, PCMTD1, RANBP6, WDR82, ZMYM3, COPZ1, MDH2, GCSAM, LARP1, NUCB2, DPH5, SBF1, RPSA, TRAF7, SPNS1, TNFRSF10B, RPL30, IGF2BP2, TMUB1, GTF2H3,
PARP1, PFN1, IL21R, CAD, RPSA2, CIAO2A, ASH1L, XPO1, SLC9A1, ZC3H11A, CELF1, ANKRD40, SLC25A12, MINK1, PATZ1, ARL8A, MLXIP, DRAP1, NIPBL, OPA3, SEC11A, FBXL18, EI24, SCAMP2, STAT5B,
BCL9, WDR33, CLCN7, RAB3GAP2, EPN1, YTHDF1, SYNGR2, BRI3BP, STX3, AKT1, MEN1, RBMX, NKRF, DONSON, USP22, CALU, TET3, FASN, ZHX2, HNRNPD, STRIP1, EPS15L1, FKBP8, SUPT16H, TTL,
IRF2BPL, WASF2, BTF3L4, ZNF99, ABL1, ATG4C, SLC4A7, GTPBP1, CBX6, ZC3H11B, PBX2, MEF2D, PTP4A1, LMBR1L, ALDOC, NECAP1, CTDSP2, IL6R, RNF187, RHOT2, MOB1A, MRPS2, HECTD1, ATP6V0D1, RNF185,
TBC1D9B, MKNK2, FBRSL1, LDHB, DPP9, NAGPA, TSEN15, EIF3B, MIB1, ARF3, ZNF324, SNX6, MAST3, PLEKHO2, AP2S1, ZBTB24, MID2, BLMH, MTDH, ITPR2, ZNF48, ITPRIPL2, CLOCK, RAPGEF6, PDAP1,
UBE2D2, MFGE8, ZNF208, SETD5, PIP5K1A, PHF12, MYO1C, SUOX, ARID3A

Gene list: PMC6977700-aging-12-102667-s004..xlsx-Stage1-The Identified 3126 Dysregulated LmiRM-CTs In Stage 1 Of MI 1 Day Of MI Using Our Method MITF
Study: PMC6977700
